circPVT1
Homo sapiens, LncTarD

Positively regulated targets (2):
- E2F2 (E2F transcription factor 2): Non-small cell lung cancer, ceRNA(miR-125b), cell proliferation(+);cell invasion(+);E2F2 signaling pathway(+); PMID 30537738
- STAT3 (signal transducer and activator of transcription 3): Oral squamous cell carcinoma, ceRNA(miR-125b), cell proliferation(+); PMID 31485648

Targets, other relation (1):
- miR-497-5p: Head and neck squamous cell carcinoma, sponge, cell proliferation(+); PMID 29262850
